GO term: smooth muscle contraction
Species: Homo sapiens
Database: Gene Ontology annotations
Description: A process in which force is generated within smooth muscle tissue, resulting in a change in muscle geometry. Force generation involves a chemo-mechanical energy conversion step that is carried out by the actin/myosin complex activity, which generates force through ATP hydrolysis. Smooth muscle differs from striated muscle in the much higher actin/myosin ratio, the absence of conspicuous sarcomeres and the ability to contract to a much smaller fraction of its resting length.
Identifier: GO:0006939
Synonyms: visceral muscle contraction
Parent terms: is a muscle contraction
Child terms with annotated genes: tonic smooth muscle contraction (6); phasic smooth muscle contraction (15); vascular associated smooth muscle contraction (11); gastro-intestinal system smooth muscle contraction (7); urinary tract smooth muscle contraction (5); small intestine smooth muscle contraction (1)
Aspect: biological process
Evidence codes: IC inferred by curator; IEA electronic annotation; ISS sequence or structural similarity; NAS non-traceable author statement; TAS traceable author statement

Genes annotated directly (10):
- BDKRB2 (bradykinin receptor B2): involved in, IC PMID:17077303; IEA
- EDNRA (endothelin receptor type A): involved in, TAS PMID:8114678; NAS PMID:9284755
- ROCK1 (Rho associated coiled-coil containing protein kinase 1): involved in, TAS PMID:12778124; IEA
- HTR7 (5-hydroxytryptamine receptor 7): involved in, IEA
- ADRA1A (adrenoceptor alpha 1A): involved in, TAS PMID:8183249
- TPCN2 (two pore segment channel 2): involved in, ISS; IEA
- SMTN (smoothelin): involved in, TAS PMID:8707825
- HTR2B (5-hydroxytryptamine receptor 2B): involved in, IEA
- ROCK2 (Rho associated coiled-coil containing protein kinase 2): involved in, TAS PMID:12778124; IEA
- HTR1D (5-hydroxytryptamine receptor 1D): involved in, IEA

Genes annotated directly: involved in, ISS (5):
APBB2, MYH11, APBB1, MYLK, CHRNB2

Further genes annotated to more specific terms (24):
- ATP2B4 (ATPase plasma membrane Ca2+ transporting 4)
- CD38 (CD38 molecule)
- DCANP1 (dendritic cell associated nuclear protein 1)
- DRD2 (dopamine receptor D2)
- EDN1 (endothelin 1)
- EDN2 (endothelin 2)
- EDN3 (endothelin 3)
- EDNRB (endothelin receptor type B)
- GDNF (glial cell derived neurotrophic factor)
- HTR2A (5-hydroxytryptamine receptor 2A)
- KCNMA1 (potassium calcium-activated channel subfamily M alpha 1)
- MYL9 (myosin light chain 9)
- NEUROG1 (neurogenin 1)
- PIK3C2A (phosphatidylinositol-4-phosphate 3-kinase catalytic subunit type 2 alpha)
- PTGER3 (prostaglandin E receptor 3)
- RAP1GDS1 (Rap1 GTPase-GDP dissociation stimulator 1)
- SCN11A (sodium voltage-gated channel alpha subunit 11)
- SLC8A1 (solute carrier family 8 member A1)
- SULF1 (sulfatase 1)
- SULF2 (sulfatase 2)
- TACR1 (tachykinin receptor 1)
- TACR2 (tachykinin receptor 2)
- TIFAB (TIFA inhibitor)
- TRPA1 (transient receptor potential cation channel subfamily A member 1)
